Disease: chromosome 19q13.11 deletion syndrome
Species: Rattus norvegicus
Database: Rat Genome Database disease ontology annotations
Description: A chromosomal deletion syndrome that has material basis in a chromosome 19q13.11 deletion and that is characterized by characterized by poor overall growth, slender habitus, microcephaly, delayed development, intellectual disability with poor or absent speech, and feeding difficulties.
Identifier: DOID:0060408
Synonyms: 19q13.11 microdeletion syndrome; chromosome 19q13.11 deletion syndrome, distal; monosomy 19q13.11
Parent terms: is a autosomal dominant disease; is a chromosomal deletion syndrome; is a Multiple Abnormalities
Evidence codes: ISO sequence orthology

Genes annotated directly (1):
- Uba2 (ubiquitin-like modifier activating enzyme 2): ISO from ClinVar PMID:25741868
